# PMC4803814 F1

Organism: Homo sapiens
Source: Enrichr library PFOCR Pathways 2023
Set type: genes read from a pathway figure of a published paper
Resource: https://pfocr.wikipathways.org/

Genes (43):
- DUSP16 (dual specificity phosphatase 16)
- RASGRF1 (Ras protein specific guanine nucleotide releasing factor 1)
- ARAF (A-Raf proto-oncogene, serine/threonine kinase)
- GRB2 (growth factor receptor bound protein 2)
- RASA1 (RAS p21 protein activator 1)
- SHC4 (SHC adaptor protein 4)
- KRAS (KRas proto-oncogene, GTPase)
- PIK3CG (phosphatidylinositol-4,5-bisphosphate 3-kinase catalytic subunit gamma)
- RASAL1 (RAS protein activator like 1)
- ICMT (isoprenylcysteine carboxyl methyltransferase)
- RASGRP4 (RAS guanyl releasing protein 4)
- KSR2 (kinase suppressor of ras 2)
- PIK3CA (phosphatidylinositol-4,5-bisphosphate 3-kinase catalytic subunit alpha)
- FOS (Fos proto-oncogene, AP-1 transcription factor subunit)
- ETS2 (ETS proto-oncogene 2, transcription factor)
- JUN (Jun proto-oncogene, AP-1 transcription factor subunit)
- SHC1 (SHC adaptor protein 1)
- RASGRP2 (RAS guanyl releasing protein 2)
- SHC2 (SHC adaptor protein 2)
- HRAS (HRas proto-oncogene, GTPase)
- RASA2 (RAS p21 protein activator 2)
- RAF1 (Raf-1 proto-oncogene, serine/threonine kinase)
- RGL2 (ral guanine nucleotide dissociation stimulator like 2)
- RASGRP1 (RAS guanyl releasing protein 1)
- RAPGEF2 (Rap guanine nucleotide exchange factor 2)
- SHC3 (SHC adaptor protein 3)
- RASGRP3 (RAS guanyl releasing protein 3)
- RGL3 (ral guanine nucleotide dissociation stimulator like 3)
- RCE1 (Ras converting CAAX endopeptidase 1)
- RALGDS (ral guanine nucleotide dissociation stimulator)
- RASAL3 (RAS protein activator like 3)
- MAPK1 (mitogen-activated protein kinase 1)
- SOS1 (SOS Ras/Rac guanine nucleotide exchange factor 1)
- BRAF (B-Raf proto-oncogene, serine/threonine kinase)
- RASA3 (RAS p21 protein activator 3)
- RAPGEF1 (Rap guanine nucleotide exchange factor 1)
- NRAS (NRAS proto-oncogene, GTPase)
- RASAL2 (RAS protein activator like 2)
- PTPN11 (protein tyrosine phosphatase non-receptor type 11)
- SOS2 (SOS Ras/Rho guanine nucleotide exchange factor 2)
- KSR1 (kinase suppressor of ras 1)
- RPS6KA1 (ribosomal protein S6 kinase A1)
- ELK1 (ETS transcription factor ELK1)

Study: PMC4803814
